Organism: Caenorhabditis elegans
Source: WormEnrichr library GO Biological Process 2018
Set type: genes annotated to a Gene Ontology biological process

Genes (40):
gld-4, parn-1, dcap-1, smgl-2, ain-1, patr-1, ZC190.4, smg-6, rnp-4, F10E7.5, smg-8, dcs-1, dcap-2, ccr-4, ain-2, eri-7, eol-1, exos-7, smg-1, panl-2, smgl-1, exos-4.2, let-711, smg-9, smg-5,
crn-5, smg-4, smg-7, ccf-1, smg-3, exos-4.1, smg-2, exos-8, rpb-7, pelo-1, ncbp-1, exos-9, panl-3, rpb-4, lsm-1

Set: nuclear-transcribed mRNA catabolic process (GO:0000956)
